# age related macular degeneration 13

Organism: Homo sapiens
Source: Alliance of Genome Resources disease annotations
Evidence codes: IAGP association of genotype and phenotype

An age related macular degeneration conferred by heterozygous mutation in the CFI gene on chromosome 4q25.

Associated genes (1):
- CFI (complement factor I): implicated, IAGP

Identifier: DOID:0110025
Synonyms: ARMD13
Parent terms: is a age related macular degeneration
